Organism: Homo sapiens
Source: Enrichr library Orphanet Augmented 2021
Set type: genes associated with a disease
Resource: http://www.orphadata.org/

Genes (102):
- SPRR2D (small proline rich protein 2D)
- KPRP (keratinocyte proline rich protein)
- PSAPL1 (prosaposin like 1)
- PSORS1C2 (psoriasis susceptibility 1 candidate 2)
- LCE5A (late cornified envelope 5A)
- KRT6B (keratin 6B)
- LORICRIN (loricrin cornified envelope precursor protein)
- RPTN (repetin)
- KRT2 (keratin 2)
- KRT6A (keratin 6A)
- SPRR1B (small proline rich protein 1B)
- GJB3 (gap junction protein beta 3)
- FAM25C (family with sequence similarity 25 member C)
- SERPINA12 (serpin family A member 12)
- IL38 (interleukin 38)
- SERPINB13 (serpin family B member 13)
- KRT9 (keratin 9)
- TRIM29 (tripartite motif containing 29)
- WFDC5 (WAP four-disulfide core domain 5)
- LY6G6C (lymphocyte antigen 6 family member G6C)
- LCE2A (late cornified envelope 2A)
- KLK5 (kallikrein related peptidase 5)
- CRCT1 (cysteine rich C-terminal 1)
- KRT75 (keratin 75)
- KRTDAP (keratinocyte differentiation associated protein)
- FOXN1 (forkhead box N1)
- LCE1E (late cornified envelope 1E)
- FRG2HP (FSHD region gene 2 family member H, pseudogene)
- CERS3 (ceramide synthase 3)
- KRT14 (keratin 14)
- PGLYRP3 (peptidoglycan recognition protein 3)
- PLA2G2F (phospholipase A2 group IIF)
- LCE2B (late cornified envelope 2B)
- KRT31 (keratin 31)
- SACK1C (scaffolding CK1 anchoring protein C)
- FAM25BP (family with sequence similarity 25 member B, pseudogene)
- AADACL2 (arylacetamide deacetylase like 2)
- KRT25 (keratin 25)
- KRT6C (keratin 6C)
- IL37 (interleukin 37)
- IL36RN (interleukin 36 receptor antagonist)
- LCE1F (late cornified envelope 1F)
- LCE1D (late cornified envelope 1D)
- LCE1A (late cornified envelope 1A)
- SERPINB5 (serpin family B member 5)
- FAM25G (family with sequence similarity 25 member G)
- SERPINB12 (serpin family B member 12)
- LGALS7B (galectin 7B)
- LCE1C (late cornified envelope 1C)
- KRT74 (keratin 74)
- LCE4A (late cornified envelope 4A)
- KLK8 (kallikrein related peptidase 8)
- KPLCE (KPRP N-terminal and LCE C-terminal like protein)
- SLURP1 (secreted LY6/PLAUR domain containing 1)
- NEU2 (neuraminidase 2)
- RNASE7 (ribonuclease A family member 7)
- SPRR4 (small proline rich protein 4)
- CALML5 (calmodulin like 5)
- ALOXE3 (arachidonate epidermal lipoxygenase 3)
- GJB5 (gap junction protein beta 5)
- LCE6A (late cornified envelope 6A)
- KRT71 (keratin 71)
- LIPK (lipase family member K)
- PGLYRP4 (peptidoglycan recognition protein 4)
- KRT5 (keratin 5)
- CDSN (corneodesmosin)
- LY6D (lymphocyte antigen 6 family member D)
- SPRR1A (small proline rich protein 1A)
- LGALS7 (galectin 7)
- CLCA2 (chloride channel accessory 2)
- BPIFC (BPI fold containing family C)
- KRT78 (keratin 78)
- LCE2D (late cornified envelope 2D)
- LYPD3 (LY6/PLAUR domain containing 3)
- SBSN (suprabasin)
- SPRR2G (small proline rich protein 2G)
- PKP1 (plakophilin 1)
- LCE3E (late cornified envelope 3E)
- KRT77 (keratin 77)
- S100A7 (S100 calcium binding protein A7)
- ADGRF4 (adhesion G protein-coupled receptor F4)
- PLA2G4E (phospholipase A2 group IVE)
- SCEL (sciellin)
- IVL (involucrin)
- PNLIPRP3 (pancreatic lipase related protein 3)
- KRT15 (keratin 15)
- KRT16P6 (keratin 16 pseudogene 6)
- CALML3 (calmodulin like 3)
- GJB4 (gap junction protein beta 4)
- FGFBP1 (fibroblast growth factor binding protein 1)
- KLK9 (kallikrein related peptidase 9)
- KRT16 (keratin 16)
- DSG1 (desmoglein 1)
- SPRR2B (small proline rich protein 2B)
- CARD18 (caspase recruitment domain family member 18)
- LCE3D (late cornified envelope 3D)
- ALDH3B2 (aldehyde dehydrogenase 3 family member B2)
- LCE2C (late cornified envelope 2C)
- FAM25A (family with sequence similarity 25 member A)
- SPRR2E (small proline rich protein 2E)
- SDR9C7 (short chain dehydrogenase/reductase family 9C member 7)
- LCE1B (late cornified envelope 1B)

Gene set: Hypotrichosis simplex of the scalp ORPHA:90368
